Essential Hypertension
Homo sapiens, Harmonizome dataset DisGeNET Gene-Disease Associations

A hypertension with no known cause. It is the most common type of hypertension. (Human Disease Ontology, DOID_10825)

Link: https://www.disgenet.org/browser/0/1/0/C0085580
Set type: disease
Association: gene-disease associations curated from genetic association studies
Measurement: genetic association by data aggregation from genome-wide association and other genetic association studies

Genes (416):
ABCB1 ABO ACACA ACADSB ACE ACE2 ACKR3 ACSM1 ACSM3 ACVRL1 ADA ADCYAP1 ADD1 ADD2 ADIPOQ ADM ADORA1 ADORA2A ADRA1A ADRA1B ADRA2B ADRB1 ADRB2 ADRB3 AGER
AGT AGTR1 AGTR2 AHR AKR1B1 ALB ALDH2 ALOX12 AMPD1 ANGPT2 APEX1 APLN APLNR APOA1 APOB APOE APOL1 ARG1 ARNT ASIC5 ATF1 ATM ATP1A1 ATP1B1 ATP2B1
ATP2B2 ATP2B3 AVPR1A BCAR1 BCL10 BDKRB1 BDKRB2 BGN BLVRA BMAL1 BMPR2 BMS1 BRD4 BRS3 BSND C4BPA C4BPB CALCA CALCRL CALY CAMK1D CAPN10 CARD8 CASZ1 CAT
CCHCR1 CCL2 CCL21 CCL23 CCR2 CCR5 CD164L2 CD36 CD44 CHGA CHPT1 CHST3 CLCNKA CLCNKB CLU CMA1 CNR1 CRAT CRP CSE1L CTF1 CTH CTNND1 CUL3 CXCL12
CXCL13 CXCR6 CYBA CYP11B1 CYP11B2 CYP17A1 CYP19A1 CYP1A1 CYP1A2 CYP24A1 CYP2C18 CYP2C19 CYP2C8 CYP2C9 CYP2D6 CYP2J2 CYP3A5 CYP4A11 CYP4F2 CYP4F3 DBH DBP DECR1 DHDDS DNMT1
DRD1 DRD2 DRD3 DROSHA EBP ECE1 ECE2 EDN1 EDN2 EDNRA EDNRB ELK3 EMILIN1 ENO1 ENPEP EPHB1 EPHX2 EPO ERAP1 ERAP2 F11R FABP2 FABP3 FBN1 FBN2
FCN3 FGF23 FGF5 FKBP1B FMO3 FOXO3 FSHR FTO FURIN FZD4 GAL3ST1 GATA5 GCA GCG GCGR GCK GDF15 GDF2 GIT1 GJA1 GJA4 GJA5 GNAI2 GNAS GNB3
GNG5 GOSR2 GPR151 GPR42 GPRC6A GPT GPX1 GPX3 GPX4 GRHL1 GRK4 GSTK1 GSTM1 GSTM2 GSTO1 GSTT1 GSTT2B GUCA2B HAP1 HCRT HFE HGF HJV HLA-A HLA-B
HLA-DPB1 HLA-DQA1 HLA-DQB1 HLA-DRB1 HLA-DRB3 HMGB1 HMGCR HMOX1 HMOX2 HP HPGDS HSD11B1 HSD11B2 HSD3B1 HSD3B2 HSPA4 HTR2A IAPP IFNG IGF1 IGF1R IGF2 IL10 IL33R IL6
INPPL1 INS INSR ISYNA1 KCNH2 KCNJ11 KCNJ5 KCNMA1 KCNMB1 KIAA1755 KIR2DS5 KL KLHL3 KLK1 KLKB1 KNG1 KYNU LCN1 LDLR LEP LEPR LGALS3 LGR6 LPA LPAR1
LPAR2 LPAR3 LPCAT3 LPL LSS LTA MEX3C MFN2 MME MMP9 MOK MPO MRGPRX1 MRGPRX3 MRGPRX4 MT-ATP6 MT-ND2 MTHFD1 MTHFR MTPN MTR MYLK NAMPT NEDD4L NEFH
NFKB1 NFYA NFYB NLRP3 NLRP6 NOS1 NOS2 NOS3 NOX1 NOX5 NPPA NPPB NPPC NPR1 NPR2 NPR3 NPY NR3C1 NR3C2 NR4A3 OGN OLR1 OR10A4 OXER1 OXSR1
P2RY2 PCSK1 PDE5A PECAM1 PLA2G7 PLG PNMT POMC PON1 POU2F2 PPARD PPARG PPARGC1A PPBP PRCP PRKCH PRSS8 PTGER2 PTGFR PTGIS PTH PTK2B PTPN1 PTX3 RAMP1
RAPGEF5 REN RENBP RETN RGS2 RGS5 RNASE2 RNLS ROCK2 RRAS S100A12 S100A6 SCN10A SCN7A SCNN1A SCNN1B SELE SELENBP1 SELP SERPINC1 SERPINE1 SGK1 SHBG SHMT1 SLC12A1
SLC12A3 SLC22A12 SLC22A2 SLC33A1 SLC35A1 SLC3A1 SLC6A18 SLC6A2 SLC6A9 SLC7A1 SLC8A1 SLC9A1 SLC9C1 SLCO1B1 SLCO6A1 SMAD4 SMAD9 SMTN SNX1 SOD1 SOD2 SOD3 SPP1 SPRR2A SSTR4
STAT3 STK24 STK39 SYNE1 TAT TBX1 TEAD1 TESC TFPI2 TGFB1 TGFBR2 TGFBRAP1 TH TLR2 TMEM38A TNF TNFRSF11B TNFRSF1B TNFRSF4 TOR2A TRPC3 TRPC6 TRPV6 TSC1 TXN
UCP1 UMOD UTS2 VDR VEGFA VEGFC VIP VKORC1 VPS51 WNK1 WNK4 XDH XYLT2 ZC3HC1 ZNF148 ZNF410
